Organism: Homo sapiens
Source: Harmonizome dataset HPA Tissue Gene Expression Profiles
Set type: tissue
Association: gene-tissue associations by differential expression of gene across tissues
Measurement: gene expression by RNA-seq

High expression (748):
POMZP3, PCSK7, MPRIP, SEC23A, CORO1C, FKBP14, NPTN, THOC5, TNC, ACTN1, ILK, TRPC3, ENAH, TSLIG3A, KPNA6, SPOP, ZNF35, PGBD1, ATL3, RSU1, ITGA5, GIPC3, DCTN2, ITGA11, TES,
MYL6, ITGB1, DPYSL3, KCNE4, CPXM2, GLRA4, GALR2, GPR161, BAG2, VCL, C3orf70, ACTR1A, SMAD5, CALU, ATP2B4, SYNC, CSRP1, ASPN, ANXA6, TUBA1A, RAP2C, KLHL10, FLNA, THBS3, CC2D2B,
TGFB1I1, ZDHHC14, UBE3C, MYLK, DDX19A, KLHL42, POGLUT2, DENND2B, AAR2, SSC5D, ZP3, HSPG2, PALLD, KIF5B, TRPC4, RPS6KC1, TWSG1, PARVA, SACK1D, RAI14, LOXL2, LRP12, TIPE3, LPP, TEX15,
MORF4L2, NT5E, ACTA2, SORCS2, PRAF2, THBS4, NUP210L, GJC1, NHSL2, STRN3, PCDH20, TACR2, SPIN2B, CCIN, PTGES3L-AARSD1, SHISAL1, CNTNAP1, PGR, EIF5A2, SOCS2, KCNMA1, MICAL2, KLHL13, ENTPD1, PBX1,
KCNMB1, NRXN3, PI4KB, ALDH1B1, LRRC8C, KCTD10, RNF26, TEAD2, SLMAP, FRMD7, NOMO1, ITGA1, CSPG4, CLDN20, PLXDC2, WFDC3, B3GALNT2, P4HA3, KATNAL1, CHURC1-FNTB, RSPO3, ARSB, LINGO2, DACT3, PCGF6,
PRSS23, WDR1, RAB23, CCDC171, TMEM200B, FAM114A1, MSRB3, CDC42EP3, SMTN, ZNF771, DIRC3, FERMT2, SPMAP2L, ZYX, COL4A5, SULF1, SEL1L2, ITPR1, LGI2, REV3L, RGS5, GNA14, RAB11FIP2, ZCCHC12, HPX,
RASSF3, FAM13B, LRRFIP1, MRGPRF, EDNRA, ACOT9, FILIP1L, KLHL20, ABHD4, KLF17, ATP8B2, FEM1B, LDLRAD2, RIC8A, C8orf88, LMOD1, THY1, CALD1, MYADM, PSG3, MITF, SEC23IP, TSPAN2, FKBP9, C1orf216,
TAF9B, PSG2, DSTN, PXDN, MEIS2, EXT2, TBC1D20, USP25, TBC1D1, TAGLN, TEAD3, NPR2, SMAD1, ADAMTS19, PPP1R12A, S1PR3, SERPINH1, COL6A3, CLIC4, NPAS4, DCAF10, TGFBR1, IRAG1, TXLNA, GBF1,
ESYT1, PSG1, PRKG1, HTR2B, AGTR2, KLHL23, CD81, SLC37A3, PI15, LTBP1, HAND1, MOXD1, CACNA1C, PRLHR, COL12A1, FAM9B, SEC31A, GUCY1A1, COL1A2, SETMAR, SCRG1, FGD1, STX2, ANKRD52, CLMP,
C14orf119, CITED1, PRIMA1, FBXL22, PTGER3, GUCY1A2, FBXO42, LAMA4, CTPS1, COL5A2, PTGFR, CCDC80, KCNAB3, DCP1B, MEIS3, PLOD1, AFAP1, MICALL1, EML1, ESR1, ACVR1, LEFTY2, METTL24, ATF3, UBQLN4,
LRRD1, MOV10L1, SHC1, RERG, POPDC1, ARHGAP1, SH3PXD2B, ITGB3, ARMC9, TBL1X, ACTN4, ADAMTSL5, MID2, BNC2, CCNA1, KPNA1, ADAMTS12, RHOJ, MOB2, FBXO32, FAM131B, KLF7, IMMP2L, SCARA3, ZEB1,
CILP, PSG9, ISOC1, PEA15, CCDC6, HACD1, P4HA2, ARHGEF25, PDLIM4, COL15A1, CHST3, INPP5A, USP31, TCEAL1, TSPAN18, DCLK1, IL20, SH3BGRL, STC2, CHRDL2, NACC2, ZNF561, MEIS1, SLC26A10P, HOXA11,
MAGEB17, MYL9, DPH3, TCF23, ADD1, MANBAL, FREM1, NRP2, CDS2, RTL3, DIPK1A, REEP1, DNAJC13, REXO2, LDB2, SLC22A16, SYT1, GLI3, DST, ACTB, HHIPL1, ARID5B, B3GLCT, INMT-MINDY4, POLR1A,
CZIB, MROH2B, PKD2, CCN4, HERC5, BICRA, PSMC3, DNAJB5, GNB3, RYR3, COL4A2, SLC24A3, ADAM33, ANTXR2, TTLL11, RNASEH1, TRIM32, FNDC1, EHD2, BCL9, ROCK2, EMP3, ATRNL1, AVEN, AP1S2,
UBE2R2, KCNQ4, PPP1R12B, FFAR3, SPARCL1, FOXJ2, MICAL3, RGMA, GRM7, ST3GAL3, HCFC2, PDLIM7, ADAMTS2, PHC2, TLN1, CRMP1, SNX19, CNN1, DLGAP4, UBE2V1, GAL, PDCL3, CAPZB, TLK2, CAVIN1,
DYNLT1, PAFAH1B1, RAD51B, MAP3K12, FBXL7, FAM78B, CCN2, GLIPR2, RNF115, RNF25, PSMD1, DCHS1, CCDC136, NOX5, TXNRD3, EMC1, CPT1C, PTGFRN, RBPJ, FAP, TBX19, DYRK4, NDUFV3, MARVELD1, TCEAL4,
DVL3, ADGRB3, COL4A6, PCDHB12, PHETA2, SRF, COL4A1, RBFOX2, ATF7, ADAMTSL1, PURG, GPBAR1, PRCC, RSPO1, ASIC2, PRICKLE2, PCDHB7, FHIP2A, YTHDF3, NXN, PRELID3A, CBX6, ITGB1BP2, MTMR9, ZMAT3,
HOXD10, WASHC3, ACRV1, COL14A1, SH3PXD2A, PSG5, JAZF1, LONRF2, LGALS1, IL17B, CDON, MFAP5, COL3A1, TUBB, SGMS2, ZC4H2, ARL9, ZNF674, CHMP6, GAS1, ZNF438, PCDHGC5, DMPK, SLC8A1, AMER1,
OTUD7B, DCAF5, FAM168A, MAB21L2, CTNNB1, PRND, TCF12, IGF1, SELENOM, RWDD2B, SNPH, VKORC1, COPA, PRKRA, ARL2BP, PEDS1, AMMECR1L, FTO, CERCAM, CCN1, ZNF788P, EIF4G3, TUBA1B, CYP2U1, GPC4,
SOX11, SV2A, SLC35D4, ELP5, IL17RD, TMEM158, NLGN2, SLC7A3, KCNH2, TNS1, BTN2A1, WT1, TNRC18, PCDHB10, RAD9B, PGM5, SNUPN, DHX35, SESTD1, RGS2, PRUNE2, GTF2H4, PRDM11, CSRNP3, USP6,
MAP1A, TRIM44, COPS6, ACTG2, ARMC1, UBA1, MAPRE1, STIM1, GORASP2, FHL3, MMP16, MTSS2, CD109, ZNF462, STARD9, IARS1, STK38L, KLF9, IMMP1L, POPDC2, NKD1, VPS45, RBPMS2, ATL1, RBPMS,
TIPRL, DAG1, HECTD2, SCFD2, AHNAK2, FBXO30, TMEM135, DCTN1, TPM4, TACC1, FSTL1, ZNF343, LCN6, EFR3A, CSRNP2, ZFPM2, EDC3, C1orf198, AXL, FAXC, PSD, TRIM5, CACNB3, IGFBP5, FNTB,
AOC3, FRMD6, EOGT, SAE1, GNAO1, ATP6V0D1, NOMO2, SNCAIP, SLIT2, KANK2, SYTL4, OGFOD1, RAMP2, PSG4, WSCD2, SYNPO2, KCND1, SERTAD4, CXCL12, TCF4, CCDC107, FGF5, VPS35L, CSH1, OSMR,
HPF1, MBNL1, CSH2, TSHZ3, CDH24, C1orf54, GREM1, CRISPLD2, INPPL1, MTCL1, KLHL22, OSTM1, HYLS1, CNTROB, LRCH1, MORN5, LAMC1, JPH2, SMCO2, RABGAP1, FAM114A2, ZKSCAN3, EXO5, ITGA7, TGFBI,
YPEL2, HS1BP3, ATXN3, PRXL2C, VARS1, VSTM1, TSC22D2, FOXP2, ANGPTL1, BYSL, LILRA3, PRL, SELENOW, CHRM2, C1QTNF5, CLIP3, NCS1, TGFB3, ACOT1, MXRA5, CGA, APOLD1, YAP1, VEZT, ZNF48,
TPM2, NDUFA7, FKBP7, CRTC3, STK26, MYH11, PDE7B, VSTM2B, FOSB, POMGNT2, CD63, TGIF2-RAB5IF, SAMD4A, FADS2, GRPR, PLEKHO1, AGPAT1, SLCO2A1, PIANP, AGPS, CAVIN3, COPZ2, MMP2, DUSP3, KIF3C,
PANX1, PREB, TRIM9, REEP2, CABYR, TMEM64, LARGE1, EMX2, RNASE2, POLR2M, CDIN1, DIXDC1, CHSY3, RAMP1, DDR2, ZFP36L1, PTBP2, ZNF174, VSIG4, SFRP4, ESD, TMEM120B, SLC35E2B, TUBB6, PAPPA-AS1,
TMEM109, TPBGL, PIP5K1C, LIMS2, MEDAG, MAPK14, SETD1A, HOXD9, SLCO1C1, CDK17, STARD13, BMP1, RCVRN, TOX4, FAM53C, KLHL5, AARS1, PPP1CB, TFE3, BLZF1, NID1, GAL3ST3, PDPR, DPP6, PIK3R1,
DPT, HTR2A, ASB2, NFATC4, CSNK1A1, CD151, NKIRAS2, SULF2, MTMR12, HOXD11, CNPY4, ZBTB8A, PPP2R5D, TUBA1C, PNMA1, SPEG, AMIGO2, FER, THBS1, IGSF9B, CYB5R3, PNCK, ABCF2, SMYD1, LIX1L,
ZBTB38, PCDHGB3, NAP1L6P, FKBP10, CDC27, SLC8A2, RUSC2, FREM3, KIRREL1, ARCN1, SDC3, KCNB1, GRIA1, SERTM1, RDH5, OGFRL1, TMSB15B, IFITM3, B4GALT5, MED20, IGFBP4, VPS72, TECPR2

Low expression (294):
RPP14 SURF2 GPR61 TEX22 LIPT2 LRRC56 COMTD1 DNASE1L2 ADGRF3 NOXA1 CHCHD5 IMP3 H3C6 COL9A3 TRAPPC6A GET4 ADARB2 ZFPM1 TSTD1 RDH12 TIMM13 SLC16A10 C16orf95 GPX4 SLC25A10
DCXR SAP18 ZNF524 OGFOD2 GCHFR STPG3 PCP2 RFX1 SPSB3 ALKBH7 PLEKHJ1 BNIPL MPND FITM1 D2HGDH C1orf159 CSNK1G2 TECR SDHAF1 TSACC NDUFS7 LRRIQ3 REXO1 ABCA5 DDTL
WDR18 AURKAIP1 RHCE KLHL31 MTRNR2L9 SLC33A2 NUDT14 NDUFA2 TEDC1 VPS51 CIAO3 H4C3 LINGO4 RNF32-DT ASPSCR1 EDF1 PEX16 TNNI3 SIVA1 ANKRD37 MRPL53 H1-2 SMDT1 PHRF1 C9orf43
NUBP2 PC RPL36 DYNLT2 GTPBP6 DPP7 PCSK4 MRPL57 KEL LAGE3 KCNJ16 PM20D1 RPL24 CIMIP2A CHERP PMPCA BCKDHA INTS1 TMEM134 PLCH2 RAB11B LONP1 GUCY2D CHKB-CPT1B UBALD2
TNNT2 MRPL43 SUGP1 SIX1 PRR5 PFKFB1 BHLHA15 ST8SIA5 H2BC6 KCNE2 GARIN5A RPS9 RABL6 GRID2IP TMEM41B NUDCD2 ATP5F1D DIO1 WDR24 TXNRD2 IRGM CYSRT1 PCBD2 PNPLA2 THEM6
RAB43 EXOSC4 RNF126 RFESD UBXN6 TMUB1 TRIM41 CXXC5 C2CD4D PIDD1 TBL3 PDF MAP3K9 TTLL13 EXD3 TOLLIP ECI1 OGFOD3 HDDC3 NME3 DUS1L LIME1 DOK7 OXLD1 NOSIP
DHRS13 RAB11FIP4 TRABD RPS19BP1 ATAD3A MIOX H2BC7 TSSK2 EYS FKSG48 ABCF3 C8G GHRL IFNLR1 FAM3A ARL6IP4 PXDNL LIPJ ELFN2 ALDH5A1 MCRIP2 SRRM5 USF2 CAPN15 SLC25A45
MKNK2 MBD3 COX16 SMIM1 LARGE2 CPB1 TELO2 MRGBP GLI4 SCRIB GATD3 TSSK6 CWC15 ABHD16B PPIAL4A CCDC183 ADRM1 MPST FGF20 EXOSC5 NDUFC2 CMTM1 KRTAP5-9 ZFY CLEC18C
PIM3 BTBD2 PWWP2B DYNC2I2 ZNHIT2 GUK1 RPL31 EPN1 CELA3A HEXD CTBP1 NELFB ACSL6 ANAPC11 DEFA3 AKAP9 KIAA1217 C11orf71 RPL29 RPS28 YBEY LRRC45 PPP1R35 TPT1 TMSB4Y
POU3F1 RHOT2 ALDH8A1 BAIAP3 C1QTNF1-AS1 NDUFB7 H2BC4 POLD4 TM7SF2 ZDHHC11 E4F1 FAAH FBXL14 PPIAL4C TECPR1 MLST8 CARNS1 H1-10 ABCA7 BBC3 ZNF395 TTC24 NFKBIB PLCXD1 DUS3L
FBRSL1 AMDHD2 STPG2 PEX5L ETFB XAB2 USF3 RPS10-NUDT3 HEATR9 CPTP COX7C ATG4D FAM174C ZBTB18 TRAPPC5 CHAD H2AC7 COQ4 FSTL4 MAJIN GNPTG NELFA MRPS2 SBK1 CYP4F11
RAB3IP PGC KLRC2 NHERF1 CBX4 TEN1 LEAP2 STK31 EIF2AK1 KLK2 DNAH8 TSGA10 MAEA TSR3 NOP53 HOOK1 SLC66A2 PAK6 OARD1

Gene set: smooth muscle
Muscle tissue that lacks cross striations, that is made up of elongated spindle-shaped cells having a central nucleus, and that is found in vertebrate visceral structures (as the stomach and bladder) as thin sheets performing functions not subject to conscious control by the mind and in all or most of the musculature of invertebrates other than arthropods. (BRENDA Tissue and Enzyme Source Ontology, BTO_0001260)
